Organism: Macaca mulatta
Source: singleCellBase
Tissue: Vaginal

Markers, PMID 32393800 (5):
- CD11c
- CD123
- CD14 (CD14 molecule)
- CD1C (CD1c molecule)
- FCGR3 (Fc gamma receptor III)

Cell type: Myeloid cells, Vaginal
Papers: T_ell-inducing vaccine durably prevents mucosal SHIV infection even with lower neutralizing antibody titers
